Gene set: Hyperlipoproteinemias
Species: Homo sapiens
Database: Harmonizome dataset CTD Gene-Disease Associations
Link: http://ctdbase.org/detail.go?type=disease&acc=MESH:D006951
Set type: disease
Association: gene-disease associations by manual literature curation
Measurement: association by literature curation

Genes (76):
- APOC3 (apolipoprotein C3)
- PON1 (paraoxonase 1)
- CETP (cholesteryl ester transfer protein)
- PPARA (peroxisome proliferator activated receptor alpha)
- LIPC (lipase C, hepatic type)
- HMGCR (3-hydroxy-3-methylglutaryl-CoA reductase)
- APOA1 (apolipoprotein A1)
- IL1B (interleukin 1 beta)
- TNF (tumor necrosis factor)
- CAT (catalase)
- NOS3 (nitric oxide synthase 3)
- APOB (apolipoprotein B)
- LPL (lipoprotein lipase)
- ABCB11 (ATP binding cassette subfamily B member 11)
- ABCA1 (ATP binding cassette subfamily A member 1)
- IL6 (interleukin 6)
- APOE (apolipoprotein E)
- SREBF1 (sterol regulatory element binding transcription factor 1)
- CCL2 (C-C motif chemokine ligand 2)
- FASN (fatty acid synthase)
- PTGS2 (prostaglandin-endoperoxide synthase 2)
- PPARG (peroxisome proliferator activated receptor gamma)
- TGFB1 (transforming growth factor beta 1)
- CASP3 (caspase 3)
- CRP (C-reactive protein)
- COL1A1 (collagen type I alpha 1 chain)
- ABCB4 (ATP binding cassette subfamily B member 4)
- BCL2 (BCL2 apoptosis regulator)
- SERPINE1 (serpin family E member 1)
- RELA (RELA proto-oncogene, NF-kB subunit)
- CYBA (cytochrome b-245 alpha chain)
- SREBF2 (sterol regulatory element binding transcription factor 2)
- LCAT (lecithin-cholesterol acyltransferase)
- NOS2 (nitric oxide synthase 2)
- BAX (BCL2 associated X, apoptosis regulator)
- SCARB1 (scavenger receptor class B member 1)
- FADS1 (fatty acid desaturase 1)
- NFKB1 (nuclear factor kappa B subunit 1)
- PKLR (pyruvate kinase L/R)
- CDKN1A (cyclin dependent kinase inhibitor 1A)
- ABCG5 (ATP binding cassette subfamily G member 5)
- VCAM1 (vascular cell adhesion molecule 1)
- CD36 (CD36 molecule (CD36 blood group))
- NR1H3 (nuclear receptor subfamily 1 group H member 3)
- ACADM (acyl-CoA dehydrogenase medium chain)
- ADIPOQ (adiponectin, C1Q and collagen domain containing)
- PDK4 (pyruvate dehydrogenase kinase 4)
- AGT (angiotensinogen)
- NR1I3 (nuclear receptor subfamily 1 group I member 3)
- ACACA (acetyl-CoA carboxylase alpha)
- FN1 (fibronectin 1)
- IFNG (interferon gamma)
- ACACB (acetyl-CoA carboxylase beta)
- CPT1A (carnitine palmitoyltransferase 1A)
- PLA2G7 (phospholipase A2 group VII)
- CAV1 (caveolin 1)
- CXCL8 (C-X-C motif chemokine ligand 8)
- SCD (stearoyl-CoA desaturase)
- CPT2 (carnitine palmitoyltransferase 2)
- ABCC2 (ATP binding cassette subfamily C member 2)
- MMP9 (matrix metallopeptidase 9)
- APP (amyloid beta precursor protein)
- HMOX1 (heme oxygenase 1)
- THRSP (thyroid hormone responsive)
- ACLY (ATP citrate lyase)
- EDN1 (endothelin 1)
- FASLG (Fas ligand)
- TFRC (transferrin receptor)
- MLXIPL (MLX interacting protein like)
- ETFDH (electron transfer flavoprotein dehydrogenase)
- ATP2A2 (ATPase sarcoplasmic/endoplasmic reticulum Ca2+ transporting 2)
- CD40 (CD40 molecule)
- NR1H2 (nuclear receptor subfamily 1 group H member 2)
- RHOA (ras homolog family member A)
- THBS1 (thrombospondin 1)
- APEX1 (apurinic/apyrimidinic endodeoxyribonuclease 1)
